Organism: Homo sapiens
Source: Gene Ontology annotations
Aspect: molecular function
Evidence codes: EXP inferred from experiment; IC inferred by curator; IDA direct assay; IEA electronic annotation

Genes annotated directly (1):
- SLC46A1 (solute carrier family 46 member 1): enables, EXP PMID:17129779; IDA PMID:19389703; IC PMID:19762432; IDA PMID:34040256; 1 more

GO term: folic acid:proton symporter activity
Enables the transfer of a solute or solutes from one side of a membrane to the other according to the reaction: folic acid(out) + H+(out) = folic acid(in) + H+(in). The main folic acid symporter is the Proton-Coupled Folate Transporter (PCFT/SLC46A1), which has similar affinity for transport of reduced folates (5-methyl THF, 5-formyl THF) and folic acid.
Identifier: GO:0140211
Parent terms: is a folic acid transmembrane transporter activity; is a solute:proton symporter activity
